AMINOETHOXYDIPHENYLBORANE
Homo sapiens, Probes & Drugs

Targets (33):
- TRPV1 (transient receptor potential cation channel subfamily V member 1): blocker, agonist
- TRPM2 (transient receptor potential cation channel subfamily M member 2): antagonist; biochemical pActivity 6.1; cellular pActivity 5.92
- TSHR (thyroid stimulating hormone receptor): biochemical pActivity 4.4
- KDM4E (lysine demethylase 4E): biochemical pActivity 6.05
- TRPC7 (transient receptor potential cation channel subfamily C member 7): blocker
- TRPV2 (transient receptor potential cation channel subfamily V member 2): activator, agonist; biochemical pActivity 5.0
- ALDH1A1 (aldehyde dehydrogenase 1 family member A1): biochemical pActivity 4.4
- ALOX15 (arachidonate 15-lipoxygenase): biochemical pActivity 6.2
- THRB (thyroid hormone receptor beta): biochemical pActivity 4.55
- TRPC3 (transient receptor potential cation channel subfamily C member 3): antagonist; biochemical pActivity 5.0
- ATP2A1 (ATPase sarcoplasmic/endoplasmic reticulum Ca2+ transporting 1): biochemical pActivity 4.16
- ALOX12 (arachidonate 12-lipoxygenase, 12S type): biochemical pActivity 5.4
- TRPV6 (transient receptor potential cation channel subfamily V member 6): potentiator
- FFP: biochemical pActivity 4.2
- KMT2A (lysine methyltransferase 2A): biochemical pActivity 4.4
- CYP1A2 (cytochrome P450 family 1 subfamily A member 2): biochemical pActivity 4.8
- TRPM6 (transient receptor potential cation channel subfamily M member 6): agonist
- TRPM8 (transient receptor potential cation channel subfamily M member 8): antagonist; biochemical pActivity 5.0
- TDP1 (tyrosyl-DNA phosphodiesterase 1): biochemical pActivity 4.78
- MEN1 (menin 1): biochemical pActivity 4.4
- HPGD (15-hydroxyprostaglandin dehydrogenase): biochemical pActivity 4.4
- TRPC6 (transient receptor potential cation channel subfamily C member 6): blocker
- TRPC1 (transient receptor potential cation channel subfamily C member 1): antagonist
- MAPK1 (mitogen-activated protein kinase 1): biochemical pActivity 4.8
- TRPM3 (transient receptor potential cation channel subfamily M member 3): antagonist; biochemical pActivity 4.0
- TRPM7 (transient receptor potential cation channel subfamily M member 7): activator, inhibitor; cellular pActivity 4.66
- CYP3A4 (cytochrome P450 family 3 subfamily A member 4): biochemical pActivity 4.9
- TRPC2 (transient receptor potential cation channel subfamily C member 2 (pseudogene)): antagonist
- LEF: biochemical pActivity 4.5
- TRPC4 (transient receptor potential cation channel subfamily C member 4): blocker
- RORC (RAR related orphan receptor C): biochemical pActivity 4.8
- TRPV3 (transient receptor potential cation channel subfamily V member 3): activator; biochemical pActivity 4.6
- TRPC5 (transient receptor potential cation channel subfamily C member 5): antagonist; biochemical pActivity 4.7
